Gene list: PMC7338441-41419 2020 2723 MOESM3 ESM.docx-0-ACVR1B ACVR1B
Species: Homo sapiens
Database: Enrichr library Rummagene kinases
Study: PMC7338441
Set type: gene sets mined from supplementary tables of open-access papers
Resource: https://rummagene.com/

Genes (61):
APC, ATM, BAP1, BCORL1, BTG2, CCND3, CCNQ, CDH1, CEBPA, COP1, CSDE1, CYLD, DNMT1, DPYD, EIF1AX, EIF1AY, EPHA5, ERCC5, FBXW7, FGFR2, FOXO1, GATA6, GRM3, H3C13, H3C14,
H3C15, HLA-DQB1, HLA-DQB2, ID3, IL7R, IRS2, KEAP1, KNSTRN, MAGI2, MAPKAP1, MET, MSI1, MYD88, NKX2-1, NSD3, NUTM1, PAK3, PDGFRA, PIK3CB, PMS1, PPP6C, PTCH1, RAC1, RAF1, RRAGC,
SDHB, SH2D1A, SLC28A1, SMARCD1, SPEN, STAT5B, TBX3, TIPARP, TRAF2, VTCN1, ZFHX3
